melanin-concentrating hormone activity
Xenopus tropicalis, Gene Ontology annotations

The action characteristic of melanin-concentrating hormone, a cyclic peptide hormone that, upon receptor binding, induces melanin aggregation in melanocytes, and is also involved in regulating food intake and energy balance in mammals.

Identifier: GO:0030354
Parent terms: is a hormone activity
Aspect: molecular function
Evidence codes: IEA electronic annotation

Genes annotated directly (1):
- pmch (pro-melanin concentrating hormone): enables, IEA
